PVZ
Caenorhabditis elegans, WormBase anatomy annotations

Neuron class of one male-specific motor neuron, cell body in ventral cord.

Identifier: WBbt:0004058
Parent terms: is a motor neuron; is a male-specific

Genes expressed here (2):
- cho-1 (High-affinity choline transporter 1): WBPaper00049020
- unc-17 (Vesicular acetylcholine transporter unc-17): WBPaper00049020
